# VA6

Organism: Caenorhabditis elegans
Source: WormBase anatomy annotations

Ventral cord motor neuron, innervates ventral body muscles

Genes expressed here (18):
- ace-2 (Carboxylic ester hydrolase): WBPaper00049020
- acr-2 (Acetylcholine receptor subunit beta-type acr-2): WBPaper00060815 | enriched, WBPaper00061651
- bnc-1 (Basonuclin zinc finger protein homolog): WBPaper00051453 | enriched, WBPaper00061651
- cfi-1 (AT-rich interactive domain-containing protein cfi-1): WBPaper00051453
- cho-1 (High-affinity choline transporter 1): WBPaper00049020 | enriched, WBPaper00061651
- dbl-1 (Protein dbl-1): WBPaper00003401 | enriched, WBPaper00066550
- del-1 (Amiloride-sensitive sodium channel subunit alpha;Degenerin del-1): WBPaper00051453
- exc-7 (RRM domain-containing protein): WBPaper00058767 | enriched, WBPaper00061651
- lin-39 (Homeobox protein lin-39): WBPaper00059042; WBPaper00060123; WBPaper00062521 | enriched, WBPaper00066550
- lin-41 (Protein lin-41): WBPaper00061922
- mab-5 (Homeobox protein mab-5): WBPaper00060123; WBPaper00062521
- nmgp-1 (Neuronal Membrane GlycoProtein): WBPaper00062210
- pag-3 (Zinc finger protein GFI1 homolog pag-3): WBPaper00002800; WBPaper00005229
- unc-17 (Vesicular acetylcholine transporter unc-17): WBPaper00049020
- unc-3 (Transcription factor unc-3): WBPaper00059042
- unc-4 (Homeobox protein unc-4): WBPaper00060123 | enriched, WBPaper00061651
- unc-6 (Netrin unc-6): WBPaper00002378 | enriched, WBPaper00066550
- unc-62 (Homeobox protein unc-62): WBPaper00060123 | enriched, WBPaper00061651

Genes expressed here: WBPaper00060123 (18):
ceh-38, ceh-41, ceh-21, ceh-89, ceh-74, ceh-48, ceh-82, ceh-18, ceh-44, ceh-58, ceh-88, ceh-39, ceh-100, ceh-30, ceh-20, ceh-13, zfh-2, nsy-7

Genes expressed here: enriched, WBPaper00061651 (68):
nlp-13 ttr-52 F08D12.12 mfsd-6 twk-43 gem-4 gpr-158 T10B5.4 unc-115 cpx-1 gpd-2 twk-40 nssp-78 pck-1 Y43F8B.2 kin-1 frm-1 hsp-70 his-24 ftt-2 twk-49 K09F6.13 twk-48 rab-3 nlp-71
ric-4 Y55B1BR.6 glb-22 Y119C1B.3 K09F6.10 nlp-9 lgc-36 cle-1 oaz-1 oig-5 K07C11.7 F38B6.2 nanp-1 ZC155.2 mec-12 snt-1 tos-1 tsp-7 his-72 tent-5 nssp-12 hex-1 F32B4.5 eat-6 aldo-1
tpan-1 C08G9.1 nlp-21 unc-80 C30E1.9 VM106R.1 unc-69 xbp-1 K09E4.4 Y53F4B.51 enol-1 soem-1 W05H12.1 unc-41 vps-25 F47D12.3 T28D6.5 twk-30

Genes expressed here: enriched, WBPaper00061651; WBPaper00066550 (24):
blos-2, C01C4.3, C13A2.12, F08G5.3, F22B5.4, F38B6.17, F43C9.2, F52A8.3, gar-2, hsp-16.11, lgc-31, lin-15A, lin-15B, madd-4, nlp-15, nlp-58, pqn-52, sfrp-1, T19C3.3, tba-2, unc-54, W02C12.2, ZK622.5, zyx-1

Genes expressed here: enriched, WBPaper00066550 (73):
DH11.5, mig-1, tes-1, tag-180, lron-10, flp-32, M03F8.6, T19C4.5, pdhk-2, hsp-16.41, B0563.18, gnrr-4, rps-7, lact-5, hsp-16.2, C05C12.6, K02A2.5, rps-5, K09F6.9, marc-5, apl-1, F36H9.7, F46A8.13, snt-5, nssp-19,
hsp-16.48, R53.5, C06G3.3, dmsr-5, rpl-26, trhr-1, C44H4.6, ben-1, flp-9, cpna-5, feh-1, ZK829.7, rpl-17, kvs-1, tlp-1, sulp-2, ncam-1, vnut-1, jnk-1, T07F12.4, unc-43, twk-7, nte-1, C47E8.3, F57B1.5,
sod-4, F36G3.2, rmh-1, linc-35, sto-5, C09G1.4, ccep-135, T27E4.1, rplp-0, vab-8, Y72A10A.1, kpc-1, far-1, ZK1320.13, C04E6.7, rfip-1, T13H5.1, hum-1, rpl-15, C15H9.9, zig-8, T10C6.7, ccb-2

Identifier: WBbt:0004862
Parent terms: is a ventral cord neuron; is a VA neuron
